Organism: Homo sapiens
Source: Rat Genome Database disease ontology annotations
Evidence codes: EXP inferred from experiment; IAGP association of genotype and phenotype

Genes annotated directly (1):
- PNP: EXP from CTD PMID:9403342; IAGP from ClinVar; IAGP from OMIM; 15 more

Disease: purine nucleoside phosphorylase deficiency
A combined T cell and B cell immunodeficiency that is a rare autosomal recessive metabolic disorder that has material basis in mutation in the PNP gene and characterized mainly by decreased T-cell function.
Identifier: DOID:5813
Synonyms: deficiency of inosine phosphorylase; IMMUNODEFICIENCY DUE TO PURINE NUCLEOSIDE PHOSPHORYLASE DEFICIENCY; nucleoside phosphorylase deficiency; PNP deficiency; PNP-RELATED DISORDER
Parent terms: is a autosomal recessive disease; is a combined T cell and B cell immunodeficiency; is a purine-pyrimidine metabolic disorder
